MIR1-1 (Homo sapiens): relations recorded in curated interaction databases

MIR1-1 interacts with ADARB1 (BioGRID) [PMID 28431233]; APOBEC3B (BioGRID) [PMID 28431233]; AQR (BioGRID) [PMID 28431233]; ATF1 (BioGRID) [PMID 28431233]; ATXN2L (BioGRID) [PMID 28431233]; C1QBP (BioGRID) [PMID 28431233]; CPSF7 (BioGRID) [PMID 28431233]; CRTAP (BioGRID) [PMID 28431233]; DARS1 (BioGRID) [PMID 28431233]; DDX1 (BioGRID) [PMID 28431233]; DDX21 (BioGRID) [PMID 28431233]; DDX3X (BioGRID) [PMID 28431233]; DHX36 (BioGRID) [PMID 28431233]; DHX37 (BioGRID) [PMID 28431233]; EDC4 (BioGRID) [PMID 28431233]; EIF2AK2 (BioGRID) [PMID 28431233]; EPRS1 (BioGRID) [PMID 28431233]; ERAL1 (BioGRID) [PMID 28431233]; FUS (BioGRID) [PMID 28431233]; G3BP2 (BioGRID) [PMID 28431233]; HNRNPA0 (BioGRID) [PMID 28431233]; HNRNPA1 (BioGRID) [PMID 28431233]; HNRNPA2B1 (BioGRID) [PMID 28431233]; HNRNPA3 (BioGRID) [PMID 28431233]; HNRNPF (BioGRID) [PMID 28431233].
MIR1-1 interacts with HNRNPH1 (BioGRID) [PMID 28431233]; HNRNPH2 (BioGRID) [PMID 28431233]; HNRNPH3 (BioGRID) [PMID 28431233]; HNRNPK (BioGRID) [PMID 28431233]; HNRNPL (BioGRID) [PMID 28431233]; HNRNPM (BioGRID) [PMID 28431233]; HNRNPR (BioGRID) [PMID 28431233]; IARS1 (BioGRID) [PMID 28431233]; IGF2BP1 (BioGRID) [PMID 28431233]; IGF2BP2 (BioGRID) [PMID 28431233]; IGF2BP3 (BioGRID) [PMID 28431233]; KARS1 (BioGRID) [PMID 28431233]; KIN (BioGRID) [PMID 28431233]; KNOP1 (BioGRID) [PMID 28431233]; LARP7 (BioGRID) [PMID 28431233]; LARS1 (BioGRID) [PMID 28431233]; LIN28A (BioGRID) [PMID 28431233]; LIN28B (BioGRID) [PMID 28431233]; LRPPRC (BioGRID) [PMID 28431233]; MARS1 (BioGRID) [PMID 28431233]; MATR3 (BioGRID) [PMID 28431233]; MSI2 (BioGRID) [PMID 28431233]; NOL6 (BioGRID) [PMID 28431233]; NONO (BioGRID) [PMID 28431233]; NUDT21 (BioGRID) [PMID 28431233].
MIR1-1 interacts with NUFIP2 (BioGRID) [PMID 28431233]; PDCD11 (BioGRID) [PMID 28431233]; PRMT1 (BioGRID) [PMID 28431233]; PTBP1 (BioGRID) [PMID 28431233]; PTBP3 (BioGRID) [PMID 28431233]; PUF60 (BioGRID) [PMID 28431233]; PUM1 (BioGRID) [PMID 28431233]; PURA (BioGRID) [PMID 28431233]; QARS1 (BioGRID) [PMID 28431233]; RARS1 (BioGRID) [PMID 28431233]; RBFOX2 (BioGRID) [PMID 28431233]; RBM14 (BioGRID) [PMID 28431233]; RBM14-RBM4 (BioGRID) [PMID 28431233]; RBM4 (BioGRID) [PMID 28431233]; RTCA (BioGRID) [PMID 28431233]; RTCB (BioGRID) [PMID 28431233]; SART3 (BioGRID) [PMID 28431233]; SF3B1 (BioGRID) [PMID 28431233]; SF3B2 (BioGRID) [PMID 28431233]; SF3B3 (BioGRID) [PMID 28431233]; SF3B4 (BioGRID) [PMID 28431233]; SFPQ (BioGRID) [PMID 28431233]; SPOUT1 (BioGRID) [PMID 28431233]; STRBP (BioGRID) [PMID 28431233]; SUGP1 (BioGRID) [PMID 28431233].
MIR1-1 interacts with SUGP2 (BioGRID) [PMID 28431233]; SYNCRIP (BioGRID) [PMID 28431233]; TAF15 (BioGRID) [PMID 28431233]; TRA2A (BioGRID) [PMID 28431233]; TRA2B (BioGRID) [PMID 28431233]; TRIM25 (BioGRID) [PMID 28431233]; TRIM71 (BioGRID) [PMID 28431233]; U2SURP (BioGRID) [PMID 28431233]; UPF1 (BioGRID) [PMID 28431233]; UTP20 (BioGRID) [PMID 28431233]; YBX1 (BioGRID) [PMID 28431233]; YBX2 (BioGRID) [PMID 28431233]; YBX3 (BioGRID) [PMID 28431233]; ZFR (BioGRID) [PMID 28431233]; ZNF346 (BioGRID) [PMID 28431233]; ZNF385A (BioGRID) [PMID 28431233].